ERG (ETS transcription factor ERG)
Homo sapiens, ChEA3 tissue library, brain

Content: genes co-expressed with the factor in samples of this tissue

Co-expressed genes (300):
C21orf140, UMODL1, SAMSN1, CH507-9B2.1, KRTAP11-1, DSCR8, VDAC2P1, CBR3, ITSN1, PDXK, CH507-9B2.4, TRAPPC10, ABCG1, POLR2CP1, ETS2, NCAM2, GAPDHP16, METTL21AP1, DSTNP1, LIPI, LLPHP2, AF165138.7, AF121897.4, AP000295.9, ITGB2,
AP000322.53, CH507-396I9.3, SSR4P1, RPL18AP2, RPS26P5, DYRK1A, TRPM2, FBXW11P1, RBM11, TMEM97P1, AGPAT3, RPL12P9, RBPMSLP, PWP2, DNMT3L, RNGTTP1, SYNJ1, EVA1C, MRPL51P2, KRTAP8-1, RPS26P4, CH507-152C13.3, RP11-718M20.5, FTCD, DSCR4,
CLDN8, TIMM9P2, KRTAP6-1, RIPK4, SLC5A3, IFNAR1, RPS9P1, KRTAP8-2P, ZNF299P, TCP10L, HMGN1P2, FDX1P2, KRTAP19-8, TSPEAR, AP001425.14, SPATC1L, KRTAP7-1, UBASH3A, SLC37A1, KCNE2, ADARB1, RP11-2H8.3, TPT1P1, PRM1, PRM2,
SMIM11, DSCAM, PFKL, DPRXP5, BACH1, USP25, C2CD2, SH3BGR, SON, TPTE, SPATA20P1, H2BC1, MORC3, ICOSLG, SLC6A19, APP, RNF6P1, CDH5, KRTAP20-1, NEK4P1, PECAM1, ADAMTS5, PCBP3, SLC6A6P1, PCBP2P1,
URB1, TMPRSS2, MAP3K7CL, RPL39P40, KRTAP20-4, RIMKLBP1, AP000275.64, DEFB124, RBMX2P1, SNRPGP4, ERLEC1P1, TEKT4P2, CBR1, RPL37P3, DIP2A, AP000563.2, TMPRSS3, B3GALT5, KRTAP20-3, ECSCR, RP11-45M22.4, CD93, IGSF5, IL10RB, RAD23BP3,
CH507-9B2.9, DNAJC28, CH507-9B2.3, OLIG2, CLEC14A, H2AC1, DOP1B, CYCSP42, TCP10L2, CCL14, IFNAR2, IRGC, BACE2, HLCS, IFNGR2, ZBTB21, OLIG1, CRYAA, AIRE, MCM3AP, ADAMTS1, CLDN14, CH507-9B2.5, AC004022.8, GRIK1,
EFEMP1, CLIC6, KRTAP19-6, CLDN17, BRWD1, SNRPGP13, TEKT4, KRTAP20-2, PPP1R2P2, ATP5MFP1, BP-21201H5.1, PCP4, PRDM15, HSF2BP, HSPA13, VWF, CH507-42P11.8, SNX19P3, NRIP1, SUMO3, VPS26C, RP5-877J2.1, BX072566.1, ROBO4, C21orf91,
RSPH1, MX2, SIK1, BMP6, LOC102723475, GET1, BP-2171C21.6, SIM2, GIMAP6, LTN1, KRTAP8-3P, TIE1, WDR4, RPSAP64, PRKG1, RUNX1, SRGN, USF1P1, PRMT2, HHEX, EDN1, SPATA20, ACVRL1, LCA5L, POFUT2,
FLI1, H2AZP1, APOL3, PKNOX1, BMX, TUBA3C, MX1, CFAP410, MPZL2, ESM1, AL354822.1, LRRC3, CBS, FAM3B, KRTAP22-2, ADGRF5, TMEM50B, IFI27, YBEY, ENG, RRP1, MYCT1, EXOSC3P1, USP16, KDR,
HEMK2, CAVIN2, SETD4, KCNJ6, RP11-262H14.5, JCAD, TIAM1, TNFSF18, TXNDC5, GNGT2, THBD, S100B, RP11-529P9.1, CARD16, MCAM, RCAN1, AC000078.5, SH3TC1, GIMAP4, PIGP, CCN2, ACTL9, HUNK, BCL6B, RPL37P4,
THBS1, OASL, AP000705.6, PEAR1, SLC6A6, MEMO1P1, PDE9A, ABCC13, AC097374.2, FBXW11, CSF2RB, ERVFRD-1, EGFL7, TGFBR2, CHODL, RP11-239C9.1, MMRN2, TCP10L3, CCRL2, BP-2171C21.2, SRSF9P1, KRTAP22-1, MMP1, HOXA10-HOXA9, DONSON,
NINJ2, TNP1, HHIP, CDH16, GATA2, EPAS1, GATD3, UMOD, AC008914.1, ABI3, RWDD2B, ELOA3P, HCLS1, SPSB1, MTND5P1, U2AF1, GRAP, CASP12, AP000457.2, ITM2A, CRIM1, AP005242.1, APLN, ITPR3, ESAM
